GO term: positive regulation of fatty acid transport
Species: Mus musculus
Database: Gene Ontology annotations
Description: Any process that activates or increases the frequency, rate or extent of fatty acid transport.
Identifier: GO:2000193
Parent terms: is a positive regulation of lipid transport; is a positive regulation of organic acid transport; is a regulation of fatty acid transport
Regulates: positively regulates fatty acid transport
Child terms with annotated genes: positive regulation of icosanoid secretion (22); positive regulation of long-chain fatty acid import into cell (4)
Aspect: biological process
Evidence codes: IDA direct assay

Genes annotated directly (1):
- Erfe (erythroferrone): acts upstream of or within, IDA (positively regulates fatty acid transport) PMID:22351773

Further genes annotated to more specific terms (26):
- Acsl1 (acyl-CoA synthetase long-chain family member 1)
- Acsl5 (acyl-CoA synthetase long-chain family member 5)
- Acsl6 (acyl-CoA synthetase long-chain family member 6)
- Avpr1b (arginine vasopressin receptor 1B)
- Cyp4f15 (cytochrome P450, family 4, subfamily f, polypeptide 15)
- Edn1 (endothelin 1)
- Fabp3 (fatty acid binding protein 3, muscle and heart)
- Hrh3 (histamine receptor H3)
- Il1a (interleukin 1 alpha)
- Il1b (interleukin 1 beta)
- Map2k6 (mitogen-activated protein kinase kinase 6)
- Mapk9 (mitogen-activated protein kinase 9)
- Mif (macrophage migration inhibitory factor (glycosylation-inhibiting factor))
- Ntsr1 (neurotensin receptor 1)
- Oxt (oxytocin)
- P2rx7 (purinergic receptor P2X, ligand-gated ion channel, 7)
- P2ry2 (purinergic receptor P2Y, G-protein coupled 2)
- Pla2g10 (phospholipase A2, group X)
- Pla2g3 (phospholipase A2, group III)
- Pla2g4a (phospholipase A2, group IVA (cytosolic, calcium-dependent))
- Pla2g6 (phospholipase A2, group VI)
- Pla2r1 (phospholipase A2 receptor 1)
- Ptges (prostaglandin E synthase)
- Sstr4 (somatostatin receptor 4)
- Tnfrsf11a (tumor necrosis factor receptor superfamily, member 11a, NFKB activator)
- Tnfsf11 (tumor necrosis factor (ligand) superfamily, member 11)
